PD232246
Homo sapiens, Probes & Drugs

Targets (16):
- GAA (alpha glucosidase): biochemical pActivity 5.9
- KMT2A (lysine methyltransferase 2A): biochemical pActivity 5.7
- PDLIM7 (PDZ and LIM domain 7): cellular pActivity 5.03
- NPSR1 (neuropeptide S receptor 1): biochemical pActivity 5.0
- MAPT (microtubule associated protein tau): biochemical pActivity 4.7
- KDM4E (lysine demethylase 4E): biochemical pActivity 5.5
- SKA: biochemical pActivity 5.52
- ALDH1A1 (aldehyde dehydrogenase 1 family member A1): biochemical pActivity 5.65
- HPGD (15-hydroxyprostaglandin dehydrogenase): biochemical pActivity 5.5
- RORC (RAR related orphan receptor C): biochemical pActivity 5.2
- CACNA1B (calcium voltage-gated channel subunit alpha1 B): biochemical pActivity 5.03
- MEN1 (menin 1): biochemical pActivity 5.7
- HTT (huntingtin): biochemical pActivity 5.3
- APAF1 (apoptotic peptidase activating factor 1): biochemical pActivity 4.93
- USP2 (ubiquitin specific peptidase 2): biochemical pActivity 4.8
- APBA1 (amyloid beta precursor protein binding family A member 1): biochemical pActivity 5.03
